Coarse Hair
Homo sapiens, Harmonizome dataset DisGeNET Gene-Phenotype Associations

Hair shafts are rough in texture. (Human Phenotype Ontology, HP_0002208)

Link: https://www.disgenet.org/browser/0/1/0/C0277959
Set type: phenotype
Association: gene-phenotype associations curated from genetic association studies
Measurement: genetic association by data aggregation from genome-wide association and other genetic association studies

Genes (60):
- SGSH (N-sulfoglucosamine sulfohydrolase)
- HGSNAT (heparan-alpha-glucosaminide N-acetyltransferase)
- TP63 (tumor protein p63)
- A2ML1 (alpha-2-macroglobulin like 1)
- COG4 (component of oligomeric golgi complex 4)
- RPS6KA3 (ribosomal protein S6 kinase A3)
- ATP6V1E1 (ATPase H+ transporting V1 subunit E1)
- VPS13B (vacuolar protein sorting 13 homolog B)
- SMARCAL1 (SNF2 related chromatin remodeling annealing helicase 1)
- MSTO1 (misato mitochondrial distribution and morphology regulator 1)
- NEK1 (NIMA related kinase 1)
- EPS8L3 (EPS8 signaling adaptor L3)
- KRAS (KRas proto-oncogene, GTPase)
- CERT1 (ceramide transporter 1)
- HUWE1 (HECT, UBA and WWE domain containing E3 ubiquitin protein ligase 1)
- LPAR6 (lysophosphatidic acid receptor 6)
- SOS2 (SOS Ras/Rho guanine nucleotide exchange factor 2)
- NECTIN4 (nectin cell adhesion molecule 4)
- SUMF1 (sulfatase modifying factor 1)
- NOTCH2 (notch receptor 2)
- RIT1 (Ras like without CAAX 1)
- OFD1 (OFD1 centriole and centriolar satellite protein)
- FLNA (filamin A)
- ATP7A (ATPase copper transporting alpha)
- KAT6B (lysine acetyltransferase 6B)
- IKBKG (inhibitor of nuclear factor kappa B kinase regulatory subunit gamma)
- SLC25A24 (solute carrier family 25 member 24)
- HR (HR lysine demethylase and nuclear receptor corepressor)
- PLOD3 (procollagen-lysine,2-oxoglutarate 5-dioxygenase 3)
- INSR (insulin receptor)
- NAGLU (N-acetyl-alpha-glucosaminidase)
- VPS33A (VPS33A core subunit of CORVET and HOPS complexes)
- ATP6V0A2 (ATPase H+ transporting V0 subunit a2)
- KRT74 (keratin 74)
- TGM3 (transglutaminase 3)
- MRAS (muscle RAS oncogene homolog)
- KLHL7 (kelch like family member 7)
- ATP6V1A (ATPase H+ transporting V1 subunit A)
- PTPN11 (protein tyrosine phosphatase non-receptor type 11)
- SEC23A (SEC23 homolog A, COPII component)
- RAF1 (Raf-1 proto-oncogene, serine/threonine kinase)
- ASXL1 (ASXL transcriptional regulator 1)
- SIN3A (SIN3 transcription regulator family member A)
- SOS1 (SOS Ras/Rac guanine nucleotide exchange factor 1)
- GNS (glucosamine (N-acetyl)-6-sulfatase)
- CLDN1 (claudin 1)
- BCS1L (BCS1 ubiquinol-cytochrome c reductase complex chaperone)
- ERCC3 (ERCC excision repair 3, TFIIH core complex helicase subunit)
- PADI3 (peptidyl arginine deiminase 3)
- TMEM94 (transmembrane protein 94)
- NRAS (NRAS proto-oncogene, GTPase)
- LZTR1 (leucine zipper like post translational regulator 1)
- RASA2 (RAS p21 protein activator 2)
- AFF4 (ALF transcription elongation factor 4)
- BRAF (B-Raf proto-oncogene, serine/threonine kinase)
- SMC3 (structural maintenance of chromosomes 3)
- NOTCH3 (notch receptor 3)
- RRAS (RAS related)
- CCDC47 (coiled-coil domain containing 47)
- TMCO1 (transmembrane and coiled-coil domains 1)
